GO term: nuclear migration along microfilament
Species: Macaca mulatta
Database: Gene Ontology annotations
Description: The directed movement of the nucleus along microfilaments within the cell, mediated by motor proteins.
Identifier: GO:0031022
Synonyms: nuclear migration, microfilament-mediated
Parent terms: is a nuclear migration; is a actin filament-based movement; is a actin filament-based transport
Aspect: biological process
Evidence codes: IEA electronic annotation

Genes annotated directly (1):
- SUN2 (Sad1 and UNC84 domain containing 2): involved in, IEA
